PD011845
Homo sapiens, Probes & Drugs

Targets (7):
- PFMRK: biochemical pActivity 5.51
- CDK1 (cyclin dependent kinase 1): biochemical pActivity 4.52
- CCNB1 (cyclin B1): biochemical pActivity 4.52
- HSP90AA1 (heat shock protein 90 alpha family class A member 1): biochemical pActivity 6.01
- PF3D7_1443900: biochemical pActivity 5.85
- CCNB3 (cyclin B3): biochemical pActivity 4.52
- CCNB2 (cyclin B2): biochemical pActivity 4.52
